Xkr9
Mus musculus, miEAA, miRTarBase mature

microRNAs (4):
mmu-miR-466f-3p mmu-miR-466q mmu-miR-467f mmu-miR-669c-3p
